ATP6V0C (Homo sapiens): relations recorded in MSigDB transcription factor motif sets

ATP6V0C has its expression controlled by ATF1; ATF2; ATF3; CREB1; E4F1; ESRRA; FOXF2; JUN; MYOG; NF1; PAX4; POU2F1; POU3F2; SF1; SP1; SREBF1; TCF3; YY1.